cortical endoplasmic reticulum lumen
Candidozyma auris, Gene Ontology annotations

The volume enclosed by the membranes of the cortical endoplasmic reticulum.

Identifier: GO:0099021
Parent terms: is a endoplasmic reticulum lumen; part of cortical endoplasmic reticulum
Aspect: cellular component
Evidence codes: IEA electronic annotation

Genes annotated directly (1):
- B9J08_002819: located in, IEA
